Set: indoprofen TTD 00008600
Species: Homo sapiens
Database: Enrichr library DSigDB
Set type: genes related to a drug: targets, kinase assay hits, perturbation signatures and literature links
Resource: http://tanlab.ucdenver.edu/DSigDB/DSigDBv1.0/

Genes (25):
ABCB1, AHR, CASP3, CHRM4, CXCR1, CXCR2, CYP19A1, ESR1, FABP1, GLP1R, HSP90AA1, HTT, NFKB1, NFKB2, NPC1, PTGS1, RAB9A, RELA, SENP6, SENP7, SENP8, SMN1, SMN2, STAT1, TP53
